Organism: Rattus norvegicus
Source: Alliance of Genome Resources disease annotations
Evidence codes: IEA electronic annotation

Associated genes (1):
- Bet1 (Bet1 golgi vesicular membrane trafficking protein): implicated via orthology, IEA based on BET1 (Hsa)

Disease: congenital muscular dystrophy with rapid progression
A congenital muscular dystrophy characterized by hypotonia and poor feeding apparent in infancy, delayed motor development with poor head control and inability to sit or walk, progressive weakness and lethargy, and respiratory insufficiency that has material basis in homozygous or compound heterozygous mutation in the BET1 gene on chromosome 7q21.
Identifier: DOID:0061202
Synonyms: MDRP
Parent terms: is a congenital muscular dystrophy; is a autosomal recessive disease
